positive regulation of monocyte differentiation
Homo sapiens, Harmonizome dataset GO Biological Process Annotations 2023

Any process that activates or increases the frequency, rate or extent of monocyte differentiation. (Gene Ontology, GO_0045657)

Link: http://amigo.geneontology.org/amigo/term/GO_0045657
Set type: biological process
Association: gene-biological process associations from curated gene annotations
Measurement: association by literature curation

Genes (10):
- CSF1 (colony stimulating factor 1)
- IL34 (interleukin 34)
- CTNNBIP1 (catenin beta interacting protein 1)
- ACIN1 (apoptotic chromatin condensation inducer 1)
- CD74 (CD74 molecule)
- CD4 (CD4 molecule)
- HLA-DRB1 (major histocompatibility complex, class II, DR beta 1)
- DCSTAMP (dendrocyte expressed seven transmembrane protein)
- FES (FES proto-oncogene, tyrosine kinase)
- ZFP36L1 (ZFP36 like 1 zinc finger CCCH-type)
